juvenile glaucoma
Rattus norvegicus, Alliance of Genome Resources disease annotations

A primary open angle glaucoma early age of onset, rapidly progressive with more severely elevated and fluctuating intraocular pressures.

Identifier: DOID:1068
Synonyms: Glaucoma 1, Open Angle, A; glaucoma of childhood; GLC1A; MYOC-RELATED CONDITION
Parent terms: is a autosomal dominant disease; is a primary open angle glaucoma
Evidence codes: IEA electronic annotation

Associated genes (2):
- Pax6 (paired box 6): implicated via orthology, IEA based on Pax6 (Mmu)
- Myoc (myocilin): implicated via orthology, IEA based on MYOC (Hsa)
